Organism: Sus scrofa
Source: Gene Ontology annotations
Aspect: biological process
Evidence codes: IEA electronic annotation

Genes annotated directly (3):
- KCNA1 (potassium voltage-gated channel subfamily A member 1): involved in, IEA
- UCN (urocortin): involved in, IEA
- NPR2 (natriuretic peptide receptor 2): involved in, IEA

Further genes annotated to more specific terms (1):
- DRD3 (dopamine receptor D3)

GO term: startle response
An action or movement due to the application of a sudden unexpected stimulus.
Identifier: GO:0001964
Parent terms: is a response to external stimulus; is a neuromuscular process
Child terms with annotated genes: prepulse inhibition (1)
